# regulation of opsonization

Organism: Canis lupus familiaris
Source: Gene Ontology annotations
Aspect: biological process
Evidence codes: IEA electronic annotation

Any process that modulates the frequency, rate or extent of opsonization.

Genes annotated directly (1):
- C4BPB (complement component 4 binding protein beta): involved in, IEA

Further genes annotated to more specific terms (3):
- COLEC11 (collectin subfamily member 11)
- COLEC10 (collectin subfamily member 10)
- MYO18A (myosin XVIIIA)

Identifier: GO:1903027
Parent terms: is a regulation of immune effector process; is a regulation of cellular process
Regulates: regulates opsonization
Child terms with annotated genes: positive regulation of opsonization (3)
